Organism: Homo sapiens
Source: Enrichr library PheWeb 2019
Set type: genes mapped to variants associated with a trait
Resource: http://pheweb.sph.umich.edu/

Genes (23):
RP11-944C7.1 GZMB SPOCK3 LINC02911 LIMS1 CIMIP2B LDLRAD4 MITF SLC4A2 MEIS1 DNAJC1 IQGAP2 TMEM17 B3GNT2 CHRNA7 LINGO2 ARFGAP3 DACH2 ABCC1 ZNF462 FIBIN OSTC CD72

Set: Temporomandibular joint disorders
